microRNA set: chr2 174267047 174267585
Species: Mus musculus
Database: miEAA, miRBase Cluster precursor

microRNAs (2):
mmu-mir-298, mmu-mir-296
